# Acute cardiac pulmonary edema

Organism: Homo sapiens
Source: DisGeNET, all sources
Class: Disease or Syndrome

Score below 0.1, mostly text-mined (6):
COPD ADRB2 ACE SFTPB TNF TRPV4

UMLS: C0398350
